Organism: Rattus norvegicus
Source: Rat Genome Database disease ontology annotations
Evidence codes: ISO sequence orthology

Genes annotated directly (60):
- Aspm (assembly factor for spindle microtubules): ISO from ClinVar PMID:25741868
- Slc26a2 (solute carrier family 26 member 2): ISO from ClinVar PMID:10465113
- Qars1 (glutaminyl-tRNA synthetase 1): ISO from ClinVar PMID:25741868
- Dync2i1 (dynein 2 intermediate chain 1): ISO from ClinVar PMID:25741868
- Flnb (filamin B): ISO from ClinVar PMID:16752402
- Cc2d2a (coiled-coil and C2 domain containing 2A): ISO from ClinVar PMID:16199547
- Igf2bp3 (insulin-like growth factor 2 mRNA binding protein 3): ISO from ClinVar PMID:25741868
- Rnu4-2 (RNA, U4 small nuclear 2): ISO from ClinVar PMID:25741868
- Tuba1a (tubulin, alpha 1A): ISO from ClinVar PMID:25741868
- Sh3bp4 (SH3-domain binding protein 4): ISO from ClinVar PMID:25741868
- Phgdh (phosphoglycerate dehydrogenase): ISO from ClinVar PMID:14645240
- Foxg1 (forkhead box G1): ISO from ClinVar PMID:25741868
- Tnrc6b (trinucleotide repeat containing adaptor 6B): ISO from ClinVar PMID:25741868
- Ptpn11 (protein tyrosine phosphatase, non-receptor type 11): ISO from ClinVar PMID:11704759
- Rnf13 (ring finger protein 13): ISO from ClinVar PMID:25741868
- Pdha1 (pyruvate dehydrogenase E1 subunit alpha 1): ISO from ClinVar PMID:23021068
- Nexmif (neurite extension and migration factor): ISO from ClinVar PMID:25741868
- Arid1b (AT-rich interaction domain 1B): ISO from ClinVar PMID:25674384
- Col4a1 (collagen type IV alpha 1 chain): ISO from ClinVar PMID:17078022
- Pnkp (polynucleotide kinase 3'-phosphatase): ISO from ClinVar PMID:20118933
- Ino80 (INO80 complex ATPase subunit): ISO from ClinVar PMID:25558065
- Alg1 (ALG1, chitobiosyldiphosphodolichol beta-mannosyltransferase): ISO from ClinVar PMID:17576681
- Ctnnb1 (catenin beta 1): ISO from ClinVar PMID:25741868
- Son (SON DNA and RNA binding protein): ISO from ClinVar PMID:25741868
- Gnb2 (G protein subunit beta 2): ISO from ClinVar PMID:25741868
- Tonsl (tonsoku-like, DNA repair protein): ISO from ClinVar PMID:25741868
- Trappc9 (trafficking protein particle complex subunit 9): ISO from ClinVar PMID:2000476
- Dhcr7 (7-dehydrocholesterol reductase): ISO from ClinVar PMID:25741868
- Tp63 (tumor protein p63): ISO from ClinVar PMID:25741868
- Wdfy3 (WD repeat and FYVE domain containing 3): ISO from ClinVar PMID:25741868
- Lmnb1 (lamin B1): ISO from ClinVar PMID:25741868
- Ep300 (EP300 lysine acetyltransferase): ISO from ClinVar PMID:25741868
- Zc4h2 (zinc finger C4H2-type containing): ISO from ClinVar PMID:25741868
- Brf1 (BRF1 general transcription factor IIIB subunit): ISO from ClinVar PMID:25741868
- Rab11a (RAB11a, member RAS oncogene family): ISO from ClinVar PMID:25741868
- Cit (citron rho-interacting serine/threonine kinase): ISO from ClinVar PMID:25741868 | susceptibility, ISO PMID:27503289; ISO PMID:27519304
- Crebbp (CREB binding lysine acetyltransferase): ISO from ClinVar PMID:25741868
- Pus7 (pseudouridine synthase 7): ISO from ClinVar PMID:25741868
- Lig3 (DNA ligase 3): ISO from ClinVar PMID:25741868
- Aldh18a1 (aldehyde dehydrogenase 18 family, member A1): ISO from ClinVar PMID:25077174
- Tubb2b (tubulin, beta 2B class IIb): ISO from ClinVar PMID:22591407
- Ankle2 (ankyrin repeat and LEM domain containing 2): ISO from ClinVar PMID:25259927
- Abl1 (ABL proto-oncogene 1, non-receptor tyrosine kinase): ISO from ClinVar PMID:25741868
- Cpap (centrosome assembly and centriole elongation protein): ISO from ClinVar PMID:15793586
- Dnah2 (dynein, axonemal, heavy chain 2): ISO from ClinVar PMID:25741868
- Unc80 (unc-80 subunit of NALCN channel complex): ISO from ClinVar PMID:28492532
- Zfp335 (zinc finger protein 335): ISO from ClinVar PMID:25741868
- Abcc9 (ATP binding cassette subfamily C member 9): ISO from ClinVar PMID:22608503
- Asxl1 (ASXL transcriptional regulator 1): ISO from ClinVar PMID:25741868
- Actl6a (actin-like 6A): ISO from ClinVar PMID:25741868
- Coasy (Coenzyme A synthase): ISO from ClinVar PMID:17576681
- Smarcal1 (SNF2 related chromatin remodeling annealing helicase 1): ISO from ClinVar PMID:11799392
- Pomt1 (protein-O-mannosyltransferase 1): ISO from ClinVar PMID:17878207
- Dars1 (aspartyl-tRNA synthetase 1): ISO from ClinVar PMID:25527264
- Pycr2 (pyrroline-5-carboxylate reductase 2): ISO from ClinVar PMID:25741868
- Rttn (rotatin): ISO from ClinVar PMID:25741868
- Pclo (piccolo (presynaptic cytomatrix protein)): ISO from ClinVar PMID:25741868
- Cask (calcium/calmodulin dependent serine protein kinase): ISO from ClinVar PMID:25741868
- Ppp5c (protein phosphatase 5, catalytic subunit): ISO from ClinVar PMID:35361529
- Kif11 (kinesin family member 11): ISO from ClinVar PMID:25741868

Genes annotated directly: ISO from ClinVar (5):
Mcph1 Phc1 Prps1 Vps13b Zic1

Further genes annotated to more specific terms (24):
- Bub1 (BUB1 mitotic checkpoint serine/threonine kinase)
- Cdk4 (cyclin-dependent kinase 4)
- Cdk5rap2 (CDK5 regulatory subunit associated protein 2)
- Cdk6 (cyclin-dependent kinase 6)
- Cenpe (centromere protein E)
- Cep135 (centrosomal protein 135)
- Cep152 (centrosomal protein 152)
- Copb2 (coat protein complex I subunit beta 2)
- Kif14 (kinesin family member 14)
- Knl1 (kinetochore scaffold 1)
- Lmnb2 (lamin B2)
- Mfsd2a (MFSD2 lysolipid transporter A, lysophospholipid)
- Mfsd8 (major facilitator superfamily domain containing 8)
- Ncapd2 (non-SMC condensin I complex, subunit D2)
- Ncapd3 (non-SMC condensin II complex, subunit D3)
- Ncaph (non-SMC condensin I complex, subunit H)
- Nup37 (nucleoporin 37)
- Pdcd6ip (programmed cell death 6 interacting protein)
- Rrp7a (ribosomal RNA processing 7 homolog A)
- Sass6 (SAS-6 centriolar assembly protein)
- Stil (STIL, centriolar assembly protein)
- Taf13 (TATA-box binding protein associated factor 13)
- Trappc14 (trafficking protein particle complex subunit 14)
- Wdr62 (WD repeat domain 62)

Disease: primary microcephaly
A microcephaly characterized by microcephaly present at birth, where the brain is small but has normal architecture, and nonprogressive mental retardation.
Identifier: DOID:0070297
Parent terms: is a microcephaly
Child terms with annotated genes: autosomal dominant primary microcephaly (3); autosomal recessive primary microcephaly (30)
